response to extracellular stimulus
Mus musculus, miEAA, miRPathDB GO Biological process mature

microRNAs (12):
mmu-miR-135a-5p, mmu-miR-135b-5p, mmu-miR-151-3p, mmu-miR-196a-5p, mmu-miR-196b-5p, mmu-miR-206-3p, mmu-miR-23b-3p, mmu-miR-331-5p, mmu-miR-378b, mmu-miR-463-3p, mmu-miR-532-5p, mmu-miR-582-5p
